microRNA set: RPL28
Species: Homo sapiens
Database: miEAA, NPInter mature

microRNAs (24):
- hsa-miR-1179
- hsa-miR-1204
- hsa-miR-149-3p
- hsa-miR-188-3p
- hsa-miR-190b-5p
- hsa-miR-28-3p
- hsa-miR-3064-5p
- hsa-miR-3139
- hsa-miR-3180-3p
- hsa-miR-3196
- hsa-miR-323a-3p
- hsa-miR-412-3p
- hsa-miR-4266
- hsa-miR-4270
- hsa-miR-578
- hsa-miR-6504-5p
- hsa-miR-652-3p
- hsa-miR-661
- hsa-miR-708-3p
- hsa-miR-766-3p
- hsa-miR-877-3p
- hsa-miR-92a-1-5p
- hsa-miR-93-3p
- hsa-miR-96-3p
